# nitrite transport

Organism: Homo sapiens
Source: Gene Ontology annotations
Aspect: biological process
Evidence codes: ISS sequence or structural similarity

The directed movement of nitrite into, out of or within a cell, or between cells, by means of some agent such as a transporter or pore.

Genes annotated directly (1):
- SLC11A1 (solute carrier family 11 member 1): involved in, ISS

Identifier: GO:0015707
Parent terms: is a inorganic anion transport; is a nitrogen compound transport
